# nephronophthisis-like nephropathy 1

Organism: Danio rerio
Source: Alliance of Genome Resources disease annotations
Evidence codes: IEA electronic annotation

A nephronophthisis that has material basis in homozygous mutation in the XPNPEP3 gene on chromosome 22q13.2.

Associated genes (1):
- xpnpep3 (X-prolyl aminopeptidase 3, mitochondrial): implicated via orthology, IEA based on ICP55 (Sce), XPNPEP3 (Hsa)

Identifier: DOID:0111117
Synonyms: NPHPL1; XPNPEP3-RELATED CONDITION
Parent terms: is a nephronophthisis
